Relations of Homo sapiens AK7 in curated interaction databases, through Pathway Commons

AK7 interacts with ASH2L (BioGRID) [PMID 33961781]; GPKOW (IntAct/BioGRID) [PMID 26496610]; LARP7 (BioGRID) [PMID 29845934]; MUC13 (IntAct/BioGRID) [PMID 26496610]; NUDCD2 (BioGRID) [PMID 32665550]; TNPO3 (IntAct/BioGRID) [PMID 26496610]; ZC3H14 (IntAct/BioGRID) [PMID 26496610].